Panther 2016
Organism: Homo sapiens
Source: Enrichr
Each entry lists genes taking part in a curated pathway.

5-Hydroxytryptamine degredation Homo sapiens P04372: ALDH3A2, MAOB, MAOA, ALDH3A1, ALDH1A2
Mannose metabolism Homo sapiens P02752: MPI, PMM2, GMDS, PMM1, GMPPA, GMPPB
Coenzyme A biosynthesis Homo sapiens P02736: PANK3, PANK4, PANK1, PANK2, DCAKD, PPCS
Nicotine degradation Homo sapiens P05914: CYP2A6, UGT1A5, FMO3, UGT1A4, UGT1A3, UGT2B7
P53 pathway feedback loops 1 Homo sapiens P04392: TP73, COP1, MDM4, RCHY1, TP53, MDM2, TP63
2-arachidonoylglycerol biosynthesis Homo sapiens P05726: DAGLA, LIPH, PLCB2, PLCB3, PLA1A, PLCB1
Vitamin D metabolism and pathway Homo sapiens P04396: CYP27A1, RXRA, CYP27B1, VDR, CYP27C1, CYP24A1, FDX1, GC
Asparagine and aspartate biosynthesis Homo sapiens P02730: GOT1L1, SPIB, GOT2, GOT1, ASNS
Arginine biosynthesis Homo sapiens P02728: ASS1, CAD, CPS1, ASL, NAGS, OTC
Formyltetrahydroformate biosynthesis Homo sapiens P02743: MTHFD2, DHFR2, MTR, TYMS, DHFR
N-acetylglucosamine metabolism Homo sapiens P02756: GNPDA1, GNPDA2, GFPT1, AMDHD2, GFPT2, NPL
Adenine and hypoxanthine salvage pathway Homo sapiens P02723: PNP, XDH, HPRT1, ADA, APRT
Pyruvate metabolism Homo sapiens P02772: PKM, PC, PDHA2, PDHA1, PKLR, ME1, PCK1, CS
Androgen/estrogene/progesterone biosynthesis Homo sapiens P02727: SOAT2, HSD17B1, HSD17B2, SOAT1, HSD17B6, HSD17B7, CYP19A1, LIPA
mRNA splicing Homo sapiens P00058: ZRSR2, SNRPA, SNRNP40, PRPF3, SNRPB2
Pentose phosphate pathway Homo sapiens P02762: RPIA, HKDC1, TALDO1, HK1, PGD, TKT, GPI, HK2
Serine glycine biosynthesis Homo sapiens P02776: PSAT1, SHMT2, SHMT1, LOC100533997, PHGDH, PSPH
Circadian clock system Homo sapiens P00015: PER3, PER2, CSNK1D, PER1, CRY2, CRY1, CLOCK, BMAL1
ATP synthesis Homo sapiens P02721: ATP5F1B, MT-ATP6, ATP5F1A, ATP5F1C, CYCS
